Organism: Mus musculus
Source: miEAA, miRPathDB GO Biological process mature

microRNAs (3):
- mmu-miR-291a-5p
- mmu-miR-291b-5p
- mmu-miR-16-5p

microRNA set: protein dephosphorylation
